Organism: Homo sapiens
Source: miEAA, NPInter mature

microRNAs (1):
hsa-miR-106a-3p

microRNA set: FLG-AS1
